host-mediated perturbation of viral RNA genome replication
Canis lupus familiaris, Gene Ontology annotations

A process in which a host organism alters or subverts viral RNA genome replication.

Identifier: GO:0044830
Synonyms: modulation by host of viral RNA genome replication; regulation by host of viral RNA genome replication
Parent terms: is a host-mediated perturbation of viral process
Regulates: regulates viral RNA genome replication
Aspect: biological process
Evidence codes: IEA electronic annotation

Genes annotated directly (2):
- FBXL2 (F-box and leucine rich repeat protein 2): involved in, IEA
- TMEM41B (transmembrane protein 41B): involved in, IEA
